# midline glial cell

Organism: Drosophila melanogaster
Source: FlyBase phenotype annotations (phenotypic class, or the anatomical structure affected)

Glial cell that is derived from the mesectoderm (Ito et al., 1995). It is located on or close to the midline of the ventral nerve cord (Ito et al., 1995). At embryonic stage 11, these cells form two populations, an anterior cluster of around 6 cells per neuromere and a posterior cluster of around 4 cells per neuromere (Wheeler et al., 2006). Three of the anterior cells persist into the larval stage, with the rest of the midline glia being lost by apoptosis (Wheeler et al., 2009). In the larva, these cells ensheath the anterior and posterior axon commissures (Ito et al., 1995).

Genes whose perturbation gives this phenotype (51):
- alpha-Spec (alpha Spectrin): α-Spec<E2-26> PMID:10328928; α-Spec<unspecified> PMID:9895324
- aop (anterior open): aop<yan-1> PMID:9106169; aop<yan-1> PMID:9232604
- aos (argos): aos<Δ7> PMID:9106169; aos<Δ7> PMID:9367434; aos<Δ7> PMID:9232604; 3 more
- comm (commissureless): comm<Δe39> PMID:11832242; comm<1> PMID:7768193
- D (Dichaete): D<87> PMID:10844029; D<r72> PMID:9735360
- Dark (Death-associated APAF1-related killer): Dark<H16> (increased number) PMID:16645639; Dark<J7> (increased number) PMID:16645639; Dark<E4> (increased number) PMID:16645639; 1 more
- Debcl (Death executioner Bcl-2): Debcl<59> (embryonic stage, increased number) PMID:19088092
- dib (disembodied): dib<unspecified> (ectopic) PMID:12676319
- Drice (Death related ICE-like caspase): Drice<Δ1> PMID:16887831; Drice<17> PMID:16645642
- Dronc (Death regulator Nedd2-like caspase): Dronc<I29> (maternal effect, increased number) PMID:15800001
- Egfr (Epidermal growth factor receptor): Egfr<E3> PMID:9367434; Egfr<f1> PMID:1576953; Egfr<flb-2E07> PMID:9367434; 3 more
- elav (embryonic lethal abnormal vision): elav<M454> PMID:10328928
- foi (fear-of-intimacy): foi<B1-089> PMID:15464587; foi<B1-089> PMID:10328928; foi<unspecified> PMID:9895324
- Hem (HEM-protein): Hem<unspecified> PMID:10328928; Hem<C3-20> PMID:10766742
- hh (hedgehog): hh<unspecified> PMID:10328928
- hid (head involution defective): hid<rvX1> PMID:11832242; hid<unspecified> PMID:11832242
- jing (jing): jing<3> PMID:12015288
- kub (kubel): kub<unspecified> PMID:10328928
- mam (mastermind): mam<ΔC> (embryonic stage 16, increased number) PMID:22046261; mam<8> (embryonic stage 16) PMID:22046261
- mmy (mummy): mmy<unspecified> PMID:10328928
- moch (mochtegern): moch<unspecified> PMID:10328928
- morgue (modifier of rpr and grim, ubiquitously expressed): morgue<126> (embryonic stage 16, increased number) PMID:21302253; morgue<457> (embryonic stage 16) PMID:21302253; morgue<126> (embryonic stage 16) PMID:21302253
- N (Notch): N<264-47> (ectopic) PMID:8119121; N<55e11> (ectopic) PMID:8119121; N<55e11> (embryonic stage 13) PMID:22046261; 3 more
- Nrx-IV (Neurexin IV): Nrx-IV<4304> (embryonic stage) PMID:28602954
- oc (ocelliless): oc<9> PMID:1997208
- pel (perle): pel<unspecified> PMID:10328928
- pnt (pointed): pnt<Δ88> PMID:15464587; pnt<rM254> PMID:9226439; pnt<3D2-026> PMID:9362458; 3 more
- pros (prospero): pros<17> PMID:28305935
- ptc (patched): ptc<unspecified> PMID:10328928
- Ras85D (Ras oncogene at 85D): Ras85D<R68Q> PMID:21858158; Ras85D<e2F> PMID:9106169; Ras85D<e2F> PMID:9232604
- rho (rhomboid): rho<hs.PSt> PMID:7768193; rho<PΔ38> PMID:8068547; rho<6> PMID:9226439; 6 more
- ripp (rippchen): ripp<unspecified> (ectopic) PMID:12676319
- rl (rolled): rl<unspecified> PMID:11832242; rl<Sem> PMID:11832242
- S (Star): S<126> PMID:9226439; S<1> PMID:1997208; S<1> PMID:8068547; 1 more
- sad (shadow): sad<unspecified> (ectopic) PMID:12676319
- schmalspur (schmalspur): schmalspur<unspecified> PMID:9895324; schmalspur<D1-038> PMID:10328928
- shd (shade): shd<unspecified> (ectopic) PMID:12676319
- sim (single-minded): sim<unspecified> PMID:10328928; sim<2> PMID:21213301; sim<2> PMID:1997208; 2 more
- siz (schizo): Iqsec<U112> PMID:10328928
- sli (slit): sli<2> PMID:8068547; sli<2> PMID:1997208; sli<unspecified> PMID:10328928; 1 more
- spen (split ends): spen<AH393> PMID:10959845
- spi (spitz): spi<1> PMID:10902722; spi<1> PMID:9226439; spi<1> PMID:10570464; 3 more
- spo (spook): spo<unspecified> (ectopic) PMID:12676319
- sro (shroud): sro<unspecified> (ectopic) PMID:12676319
- sty (sprouty): sty<Δ5> PMID:10226010
- tgo (tango): tgo<1> PMID:9409674; tgo<unspecified> PMID:10328928
- ttk (tramtrack): ttk<B330> PMID:9199357
- vn (vein): vn<unspecified> PMID:10902722
- vvl (ventral veins lacking): vvl<dfr-E82> PMID:10844029
- wg (wingless): wg<unspecified> PMID:10328928
- wrapper (wrapper): wrapper<unspecified> PMID:9856456

Identifier: FBbt:00001315
Synonyms: AMG; anterior midline glia; MGA; MGM; midline glia; ventral midline glia
Parent terms: is a glial cell; is a mesectodermal derivative
Child terms with annotated genes: larval ventral midline glial cell (3); embryonic posterior midline glial cell (1)
